GO term: negative regulation of reactive oxygen species metabolic process
Species: Canis lupus familiaris
Database: Gene Ontology annotations
Description: Any process that stops, prevents or reduces the frequency, rate or extent of reactive oxygen species metabolic process.
Identifier: GO:2000378
Synonyms: negative regulation of reactive oxygen species metabolism; negative regulation of ROS metabolic process
Parent terms: is a negative regulation of metabolic process; is a regulation of reactive oxygen species metabolic process
Regulates: negatively regulates reactive oxygen species metabolic process
Child terms with annotated genes: negative regulation of hydrogen peroxide metabolic process (1); negative regulation of reactive oxygen species biosynthetic process (5)
Aspect: biological process
Evidence codes: IEA electronic annotation

Genes annotated directly: involved in, IEA (7):
MYCN BRCA1 PRKN PINK1 MMP3 PLIN5 SIRT5

Further genes annotated to more specific terms (6):
HIF1A, INS, HDAC6, ABCD1, COXFA4L2, ABCD2
